Lectin pathway of complement activation
Rattus norvegicus, Reactome, Enrichment Map gene sets

Identifier: 10184577
Note: members projected from human orthologs

Genes (6):
- Colec10 (collectin subfamily member 10)
- Fcna (ficolin A)
- Fcnb (ficolin B)
- Masp1 (MBL associated serine protease 1)
- Masp2 (MBL associated serine protease 2)
- Mbl2 (mannose binding lectin 2)
